Organism: Homo sapiens
Source: Rat Genome Database disease ontology annotations
Evidence codes: IAGP association of genotype and phenotype

Genes annotated directly (1):
- PDGFRB (platelet derived growth factor receptor beta): IAGP from ClinVar; IAGP from ClinVar PMID:25741868

Further genes annotated to more specific terms (1):
- NOTCH3 (notch receptor 3)

Disease: Myofibromatosis
A condition characterized by multiple formations of myofibromas (LEIOMYOMA).
Identifier: DOID:9003564
Synonyms: Myofibromatoses
Parent terms: is a Fibrous Tissue Neoplasms
Child terms with annotated genes: infantile myofibromatosis (2)
